Organism: Homo sapiens
Source: Enrichr library Rummagene signatures
Set type: gene sets mined from supplementary tables of open-access papers
Resource: https://rummagene.com/

Labelled up (16):
- KCNN3 (potassium calcium-activated channel subfamily N member 3)
- APOBEC3F (apolipoprotein B mRNA editing enzyme catalytic subunit 3F)
- NKX2-2 (NK2 homeobox 2)
- DYRK2 (dual specificity tyrosine phosphorylation regulated kinase 2)
- APOBEC3G (apolipoprotein B mRNA editing enzyme catalytic subunit 3G)
- APOBEC3H (apolipoprotein B mRNA editing enzyme catalytic subunit 3H)
- SURF1 (SURF1 cytochrome c oxidase assembly factor)
- MNT (MAX network transcriptional repressor)
- VKORC1 (vitamin K epoxide reductase complex subunit 1)
- APOBEC3B (apolipoprotein B mRNA editing enzyme catalytic subunit 3B)
- RIIAD1 (regulatory subunit of type II PKA R-subunit domain containing 1)
- TAPBP (TAP binding protein)
- SLC11A1 (solute carrier family 11 member 1)
- DPM3 (dolichyl-phosphate mannosyltransferase subunit 3, regulatory)
- INHBA (inhibin subunit beta A)
- APOBEC3D (apolipoprotein B mRNA editing enzyme catalytic subunit 3D)

Gene set: PMC9000960-elife-75668-fig11-data2.xlsx-TE Up-External Gene Name
Study: PMC9000960
